# PMC7200154-elife-53381-supp4.xlsx-cancer Cell Sort Sig DOWN-gene Id

Organism: Homo sapiens
Source: Enrichr library Rummagene signatures
Set type: gene sets mined from supplementary tables of open-access papers
Resource: https://rummagene.com/

Labelled down (474):
AASS, ABCA12, ABLIM1, ACKR3, ACSL4, ADAMTS1, ADGRF1, ADGRF5, ADH1A, ADH1B, ADH1C, ADRB2, AGR2, AJUBA, AKR1B10, AKR1B15, AKR1C1, AKR1C2, AKR1C3, AKR1C4, ALCAM, ALDH1A1, ALDH1A3, ALDH2, ALDH3A1,
ALDH7A1, ANKRD22, ANKRD35, ANKRD65, AQP3, AQP5, ARHGAP22, ARHGAP25, ARHGAP33, ARHGEF25, ARL4D, ARMCX6, ATP1B3, ATP8B1, AUTS2, B3GALT5, BAALC, BAZ1A, BBOX1, BCAM, BCL11A, BEX1, BEX2, BEX3, BLCAP,
BMP7, BMPR1B, BPIFB1, CA8, CA9, CALML3, CALML5, CBFA2T3, CCDC80, CCDC88B, CCDC88C, CD302, CDC42BPA, CEACAM1, CEACAM21, CEACAM5, CEACAM6, CEACAM7, CEBPA, CEL, CERS3, CFI, CHP2, CKAP4, CLCA2,
CLDN1, CLDND1, CLGN, CLU, CNKSR3, COBLL1, COL27A1, COL4A5, COL7A1, COL9A2, COPZ2, CPNE8, CREG1, CRIM1, CRISP3, CROT, CRPPA, CRYM, CSF1, CSTA, CX3CL1, CXCL1, CXCL17, CXCL2, CXCL3,
CYB5A, CYFIP2, CYP2J2, CYP4X1, DAPL1, DEF6, DEGS2, DEPTOR, DGKH, DHCR24, DHRS3, DIPK2A, DSC3, DSG3, DST, DTNB, DUOX1, DUOXA1, DUSP9, EDARADD, EEF2K, EFNB1, EFS, EGFR, EHF,
ELAPOR1, ELF5, ELOVL6, EMID1, EMP2, EPAS1, ERO1B, ERP29, ETS2, EYA2, F5, FAM13A, FAM3D, FAT1, FAT2, FCGRT, FDFT1, FERMT1, FEZ1, FGF1, FGFBP1, FGFR2, FGFR3, FJX1, FKBP11,
FKBP14, FLRT2, FMO3, FMOD, FRMD6, FRRS1, GABRP, GADD45B, GALNT7, GCNT3, GGT6, GJA1, GM2A, GNAI1, GOLIM4, GPC3, GPCPD1, GPNMB, GPR161, GPRC5B, GPX8, GRIK2, GSTA1, GSTA2, GSTA3,
GSTA5, HADH, HCAR2, HCAR3, HES1, HES2, HMGN3, HOXD10, HOXD11, HOXD9, HPGD, HPSE, HS6ST1, HSD17B2, HSPA4L, HSPA5, HSPG2, HYOU1, IGFBP4, IGFBP7, IGSF11, IKBIP, IL1A, INTS6L, IRAG2,
IRF6, JAG1, JAG2, JMJD7-PLA2G4B, JPH1, KANK1, KCNG1, KCNK2, KCTD15, KIT, KLF5, KLHL13, KLK11, KREMEN1, KRT13, KRT14, KRT17, KRT4, KRT5, KRT6A, KRT6B, KRT6C, KSR1, LARGE2, LDLRAP1,
LEFTY1, LFNG, LGR4, LMO4, LPAR1, LPAR3, LRATD1, LRIG1, LRP1, LRP4, LTBP1, LURAP1L, MACIR, MAFB, MAGI3, MAGT1, MAMDC4, MANEA, MAOA, MAP6D1, MAPK10, MARK1, MAST4, MATN2, MCTP2,
MERTK, METAP1, METAP1D, MGST2, MID1, MID2, MLLT3, MMP1, MMP10, MMP12, MMP14, MORC4, MPPED2, MSMB, MT1X, MT2A, MTARC1, MTSS1, MTSS2, MTUS1, MYBPC1, MYCBP2, MYCL, MYCLP1, MYO1B,
NDRG2, NECTIN1, NEK6, NEURL3, NGFR, NIBAN1, NIPAL4, NOTCH1, NOTCH3, NT5DC2, NTF4, NUAK1, NUPR1, NXPH4, OLFML2A, OLR1, OSTC, OXGR1, PADI3, PALLD, PAPLN, PAX7, PCCA, PCOLCE2, PCP4L1,
PCSK9, PDIA4, PDIA6, PGAP4, PHACTR2, PHLDB2, PIAS3, PIGR, PIK3C2G, PIK3R1, PILRB, PIR, PKIB, PKP1, PLA2G4A, PLA2G4B, PLA2G6, PLBD1, PLCG1, PLEKHH2, PLEKHH3, PLLP, PLS3, PLXNA1, PLXNA2,
PNCK, POF1B, POU2AF2, POU2AF3, PPFIBP2, PRCP, PRDM11, PRKX, PRKY, PRSS12, PRSS16, PSG1, PSG3, PSG4, PSG6, PSG7, PSG8, PSG9, PSTPIP2, PTGS2, PTK7, PTN, PTPN13, PTPRZ1, PYCR2,
QSOX1, RAB38, RAB40C, RAB7B, RAPGEFL1, RASSF9, RERG, RGS12, RGS16, RNASE4, RNF128, RNF144B, RNF43, ROBO1, S100A2, S1PR5, SALL2, SALL4, SAMD13, SCARA3, SCGB1A1, SCGB2A1, SCGB2A2, SCNN1B, SCPEP1,
SDC1, SEC24D, SELENBP1, SEMA3F, SEMA4A, SEMA4B, SERPINB13, SERPINF1, SESN3, SH3BGRL, SH3RF2, SIPA1L2, SIX2, SLC12A2, SLC15A2, SLC16A2, SLC1A3, SLC1A4, SLC2A9, SLC35D1, SLC39A2, SLC6A14, SLC6A2, SLC6A8, SLC7A11,
SLC7A8, SLC9A2, SLCO4C1, SLITRK6, SLPI, SMARCA1, SNAI2, SNCAIP, SOD3, SORBS3, SOSTDC1, SOX2, SOX21, SOX7, SP4, SPDEF, SPINK5, SPOCK3, SSH1, ST6GALNAC1, ST6GALNAC2, STON2, SUSD4, SYK, SYNGR1,
SYT8, TAGLN, TANC1, TBC1D8B, TCF7L1, TENT5C, TET2, TFF3, THBS2, TIMP3, TIPARP, TMEM168, TMEM47, TMEM52B, TMEM98, TNNI2, TNNT3, TP63, TPST2, TRIP6, TSEN15, TSHZ1, TSPAN33, TSPAN5, TSPAN6,
TSPAN9, TTYH3, TYSND1, UGT1A6, UPK1B, UPK3BL1, USP28, UST, VEGFA, VILL, VIT, VTCN1, VWF, WFIKKN1, WLS, WNK2, WNT3A, WNT5B, XKRX, ZNF385A, ZNF395, ZNF618, ZNF703, ZNF704

Study: PMC7200154
